regulation of cartilage development
Homo sapiens, Gene Ontology annotations

Any process that modulates the rate, frequency, or extent of cartilage development, the process whose specific outcome is the progression of the cartilage over time, from its formation to the mature structure. Cartilage is a connective tissue dominated by extracellular matrix containing collagen type II and large amounts of proteoglycan, particularly chondroitin sulfate.

Identifier: GO:0061035
Parent terms: is a regulation of multicellular organismal development
Regulates: regulates cartilage development
Child terms with annotated genes: regulation of chondrocyte differentiation (39); positive regulation of cartilage development (27); negative regulation of cartilage development (21)
Aspect: biological process
Evidence codes: ISS sequence or structural similarity

Genes annotated directly (2):
- SCX (scleraxis bHLH transcription factor): involved in, ISS
- KAT2A (lysine acetyltransferase 2A): involved in, ISS

Further genes annotated to more specific terms (49):
- ACVRL1 (activin A receptor like type 1)
- ADAMTS12 (ADAM metallopeptidase with thrombospondin type 1 motif 12)
- ADAMTS7 (ADAM metallopeptidase with thrombospondin type 1 motif 7)
- BMP1 (bone morphogenetic protein 1)
- BMP10 (bone morphogenetic protein 10)
- BMP2 (bone morphogenetic protein 2)
- BMP4 (bone morphogenetic protein 4)
- BMP6 (bone morphogenetic protein 6)
- BMPR1B (bone morphogenetic protein receptor type 1B)
- BMPR2 (bone morphogenetic protein receptor type 2)
- CCN4 (cellular communication network factor 4)
- CHADL (chondroadherin like)
- EFEMP1 (EGF-like fibulin extracellular matrix protein 1)
- GDF2 (growth differentiation factor 2)
- GDF5 (growth differentiation factor 5)
- GDF6 (growth differentiation factor 6)
- GREM1 (gremlin 1, DAN family BMP antagonist)
- HOXA11 (homeobox A11)
- LEP (leptin)
- LOXL2 (lysyl oxidase like 2)
- MBOAT2 (membrane bound glycerophospholipid O-acyltransferase 2)
- MDK (midkine)
- MIR21 (microRNA 21)
- NKX3-2 (NK3 homeobox 2)
- NR5A2 (nuclear receptor subfamily 5 group A member 2)
- PKDCC (protein kinase domain containing, cytoplasmic)
- POR (cytochrome p450 oxidoreductase)
- PRKG2 (protein kinase cGMP-dependent 2)
- PTGER1 (prostaglandin E receptor 1)
- PTH (parathyroid hormone)
- PTHLH (parathyroid hormone like hormone)
- PTPN11 (protein tyrosine phosphatase non-receptor type 11)
- RFLNA (refilin A)
- RFLNB (refilin B)
- SCIN (scinderin)
- SIX2 (SIX homeobox 2)
- SMAD3 (SMAD family member 3)
- SMAD7 (SMAD family member 7)
- SNAI2 (snail family transcriptional repressor 2)
- SOX5 (SRY-box transcription factor 5)
- SOX6 (SRY-box transcription factor 6)
- SOX9 (SRY-box transcription factor 9)
- TAPT1 (transmembrane anterior posterior transformation 1)
- TGFBR1 (transforming growth factor beta receptor 1)
- TRPS1 (transcriptional repressor GATA binding 1)
- WNT11 (Wnt family member 11)
- WNT9A (Wnt family member 9A)
- ZBTB16 (zinc finger and BTB domain containing 16)
- ZNF219 (zinc finger protein 219)
